# TG(22:1(13Z)/22:1(13Z)/22:5(4Z,7Z,10Z,13Z,16Z))

Organism: Homo sapiens
Source: Harmonizome dataset HMDB Metabolites of Enzymes
Set type: metabolite
Association: protein-metabolite associations by manual literature curation
Measurement: association by literature curation

Genes (34):
- APOA1 (apolipoprotein A1)
- APOA4 (apolipoprotein A4)
- APOA5 (apolipoprotein A5)
- APOB (apolipoprotein B)
- APOC3 (apolipoprotein C3)
- APOE (apolipoprotein E)
- CD36 (CD36 molecule (CD36 blood group))
- CEL (carboxyl ester lipase)
- CES1 (carboxylesterase 1)
- CETP (cholesteryl ester transfer protein)
- CPT1A (carnitine palmitoyltransferase 1A)
- CPT1B (carnitine palmitoyltransferase 1B)
- CPT2 (carnitine palmitoyltransferase 2)
- DGAT1 (diacylglycerol O-acyltransferase 1)
- DGAT2 (diacylglycerol O-acyltransferase 2)
- LIPA (lipase A, lysosomal acid type)
- LIPC (lipase C, hepatic type)
- LIPE (lipase E, hormone sensitive type)
- LIPF (lipase F, gastric type)
- LIPG (lipase G, endothelial type)
- LPL (lipoprotein lipase)
- MGLL (monoglyceride lipase)
- MOGAT1 (monoacylglycerol O-acyltransferase 1)
- MOGAT2 (monoacylglycerol O-acyltransferase 2)
- MOGAT3 (monoacylglycerol O-acyltransferase 3)
- MTTP (microsomal triglyceride transfer protein)
- P4HB (prolyl 4-hydroxylase subunit beta)
- PLB1 (phospholipase B1)
- PNLIP (pancreatic lipase)
- PNLIPRP1 (pancreatic lipase related protein 1)
- PNLIPRP2 (pancreatic lipase related protein 2 (gene/pseudogene))
- PNPLA3 (patatin like domain 3, 1-acylglycerol-3-phosphate O-acyltransferase)
- PNPLA4 (patatin like domain 4, phospholipase and triacylglycerol lipase)
- SLC27A1 (solute carrier family 27 member 1)

Link: http://www.hmdb.ca/metabolites/HMDB51638
